regulation of RIG-I signaling pathway
Mus musculus, Gene Ontology annotations

Any process that modulates the frequency, rate or extent of the RIG-I signaling pathway.

Identifier: GO:0039535
Synonyms: regulation of DDX58 signaling pathway; regulation of retinoic acid inducible gene I signaling pathway; regulation of RIG-I signalling pathway
Parent terms: is a regulation of cytoplasmic pattern recognition receptor signaling pathway
Regulates: regulates RIG-I signaling pathway
Child terms with annotated genes: negative regulation of RIG-I signaling pathway (8); positive regulation of RIG-I signaling pathway (13)
Aspect: biological process
Evidence codes: IEA electronic annotation; ISO sequence orthology

Genes annotated directly (1):
- Nop53 (NOP53 ribosome biogenesis factor): involved in, IEA; ISO

Further genes annotated to more specific terms (20):
Gpatch3 Nploc4 Pum1 Zcchc3 Ddx60 Hdac6 Ufd1 Rnf125 C1qbp Zc3hav1 Sec14l1 Trim15 Dhx35 Usp15 Dhx58 Nlrx1 Ankrd17 Pum2 Usp17le Oasl1
